# hsa-miR-650

Organism: Homo sapiens
Source: miRecords validated targets

Validated targets (1):
- ING4 (inhibitor of growth family member 4): PMID 20381459
